GO term: telomere maintenance via telomerase
Species: Candida albicans SC5314
Database: Gene Ontology annotations
Description: The maintenance of proper telomeric length by the addition of telomeric repeats by telomerase.
Identifier: GO:0007004
Synonyms: telomerase-dependent telomere maintenance
Parent terms: is a RNA-templated DNA biosynthetic process; is a telomere maintenance via telomere lengthening
Aspect: biological process
Evidence codes: IBA biological aspect of ancestor; IDA direct assay; IMP mutant phenotype; ISS sequence or structural similarity

Genes annotated directly (6):
- CR_05370W_A: acts upstream of or within, IDA PMID:17609387; IMP PMID:17609387
- EST1 (Est1p): acts upstream of or within, IMP PMID:12477797; IMP PMID:12716976; IMP PMID:16714448; IDA PMID:17545315
- EST3 (telomerase subunit): acts upstream of or within, IMP PMID:12477797; IMP PMID:16714448; IDA PMID:17545315
- RAD50 (MRX complex DNA-binding subunit): involved in, IBA
- RFA1 (replication factor A subunit protein): involved in, IBA
- TERT (Tertp): acts upstream of or within, IMP PMID:12477797; IMP PMID:16714448; IDA PMID:17545315; ISS PMID:11483154 | involved in, IBA
